Organism: Caenorhabditis elegans
Source: WormBase phenotype annotations

Genes whose perturbation gives this phenotype (1):
- air-1 (Aurora kinase): (RNAi) WBPaper00003325

Further genes annotated to more specific terms (136):
- cmd-1 (Calmodulin;EF-hand domain-containing protein)
- lis-1 (Lissencephaly-1 homolog)
- F33D11.10 (RNA helicase)
- pold-1 (DNA polymerase delta catalytic subunit)
- rsa-1 (Serine/threonine-protein phosphatase 2A regulatory subunit rsa-1)
- tbg-1 (Tubulin gamma chain)
- mei-1 (Meiotic spindle formation protein mei-1)
- csg-7
- csg-1
- cdc-48.2 (Transitional endoplasmic reticulum ATPase homolog 2)
- sur-6 (Serine/threonine-protein phosphatase 2A regulatory subunit sur-6)
- atad-3 (ATPase family AAA domain-containing protein 3)
- ZK688.9 (TIP41-like protein)
- puf-6 (Pumilio domain-containing protein 6)
- hcp-4 (HoloCentric chromosome binding Protein)
- cye-1 (G1/S-specific cyclin-E)
- mig-22 (Chondroitin sulfate synthase mig-22)
- fars-1 (phenylalanine--tRNA ligase)
- ran-3 (Regulator of chromosome condensation)
- sqv-2 (Beta-1,3-galactosyltransferase sqv-2)
- C17G10.13 (THAP-type domain-containing protein)
- klp-18 (Kinesin motor domain-containing protein)
- knl-3 (Kinetochore NuLl)
- gfat-2 (glutamine--fructose-6-phosphate transaminase (isomerizing))
- ptr-2 (SSD domain-containing protein)
- cpg-1 (Chondroitin proteoglycan 1)
- bir-1 (Chromosomal passenger complex protein bir-1)
- eftu-2 (Tr-type G domain-containing protein)
- dmo-6
- cin-4 (DNA topoisomerase-like protein cin-4)
- cpsf-4 (Cleavage and polyadenylation specificity factor subunit 4)
- npp-9 (Nuclear Pore complex Protein)
- ccf-1 (CCR4-NOT transcription complex subunit 7)
- cul-2 (Cullin-2)
- taf-5 (Transcription initiation factor TFIID subunit 5)
- cyb-2.1 (G2/mitotic-specific cyclin-B)
- pri-2 (DNA primase large subunit)
- bub-1 (Mitotic checkpoint serine/threonine-protein kinase bub-1)
- rga-3 (Rho-GAP domain-containing protein)
- dad-1 (Dolichyl-diphosphooligosaccharide--protein glycosyltransferase subunit dad-1)
- cpsf-2 (putative cleavage and polyadenylation specificity factor subunit 2)
- hmg-3 (FACT complex subunit ssrp1-B)
- lmn-1 (Lamin-1)
- zen-4 (Kinesin-like protein)
- nxt-1 (NTF2-related export protein)
- sqv-5 (Chondroitin sulfate synthase sqv-5;Hexosyltransferase)
- K07C11.11 (ncRNA)
- csg-4
- lem-2 (LEM protein 2)
- emb-27 (Cell division cycle protein 16 homolog)
- plk-1 (Serine/threonine-protein kinase plk-1)
- T10B5.3 (Small-subunit processome Utp12 domain-containing protein;Utp12 domain-containing protein)
- klp-16 (Kinesin motor domain-containing protein)
- ZK1127.5 (putative RNA 3'-terminal phosphate cyclase-like protein)
- lig-1 (DNA ligase 1)
- fbxa-6 (F-box domain-containing protein)
- cyk-4 (Rac GTPase-activating protein 1)
- cnep-1 (CTD nuclear envelope phosphatase 1 homolog)
- knl-2 (Kinetochore null protein 2)
- mtr-4 (mRNA transport homolog 4)
- puf-5 (Pumilio domain-containing protein 5)
- smc-4 (Structural maintenance of chromosomes protein 4)
- ndc-80 (Kinetochore protein ndc-80)
- cyb-1 (G2/mitotic-specific cyclin-B1)
- sep-1 (Separin homolog sep-1)
- ribo-1 (Dolichyl-diphosphooligosaccharide--protein glycosyltransferase subunit 1)
- npp-1 (Nucleoporin Nup54 alpha-helical domain-containing protein)
- puf-7 (Pumilio domain-containing protein 7)
- cyk-1 (WAPL domain-containing protein)
- syx-4 (Putative syntaxin-4)
- sas-5 (Spindle assembly abnormal protein 5)
- K06A5.2 (DUF389 domain membrane protein)
- pri-1 (DNA primase small subunit)
- pygl-1 (Alpha-1,4 glucan phosphorylase)
- rpa-1 (putative replication factor A 73 kDa subunit)
- csg-2
- mel-28 (Protein mel-28)
- gpr-1 (G-protein regulator 1)
- spd-5 (Spindle-defective protein 5)
- sqv-6 (Xylosyltransferase sqv-6;protein xylosyltransferase)
- zyg-11 (Early embryogenesis protein zyg-11)
- dut-1 (dUTP diphosphatase)
- mcm-5 (DNA replication licensing factor mcm-5)
- mesp-1 (MEiotic SPindle)
- aspm-1 (Calponin-homology (CH) domain-containing protein)
- top-2 (DNA topoisomerase 2 top-2)
- klp-15 (Kinesin motor domain-containing protein)
- cdc-48.1 (Transitional endoplasmic reticulum ATPase homolog 1)
- cyp-31A2 (CYtochrome P450 family)
- mcm-7 (DNA replication licensing factor MCM7)
- gpr-2 (G-protein regulator 2)
- puf-3 (PUM-HD domain-containing protein)
- rfc-4 (Replication factor C subunit 4)
- cTel54X.2 (F-box domain-containing protein)
- mei-2 (Meiotic spindle formation protein 2)
- tac-1 (Transforming acid coiled-coil-containing protein 1)
- mbk-2 (Dual specificity tyrosine-phosphorylation-regulated kinase mbk-2)
- cyb-2.2 (Cyclin N-terminal domain-containing protein)
- dhc-1 (Dynein heavy chain, cytoplasmic)
- mcm-6 (DNA replication licensing factor mcm-6)
- rps-7 (Small ribosomal subunit protein eS7)
- pcn-1 (Proliferating cell nuclear antigen)
- lin-5 (Spindle apparatus protein lin-5)
- ruvb-2 (RuvB-like 2)
- ify-1 (Securin-like protein)
- rab-11.1 (Ras-related protein rab-11.1)
- cpg-2 (Chondroitin proteoglycan-2)
- gna-2 (glucosamine-phosphate N-acetyltransferase)
- csg-6
- syf-1 (Pre-mRNA-splicing factor SYF1)
- cdc-5L (Cell division cycle 5-like protein)
- sds-22 (Protein phosphatase 1 regulatory subunit SDS22 homolog)
- ima-2 (Importin subunit alpha-2)
- such-1 (Suppressor of spindle checkpoint defect 1)
- nud-1 (Nuclear migration protein nudC)
- csg-8
- npr-30 (G-protein coupled receptors family 1 profile domain-containing protein)
- air-2 (Aurora/IPL1-related protein kinase 2)
- him-10 (Kinetochore protein Nuf2 homolog)
- mcm-3 (DNA replication licensing factor MCM3)
- cyb-3 (G2/mitotic-specific cyclin-B3)
- dli-1 (Dynein light intermediate chain)
- dyrb-1 (Dynein light chain roadblock)
- cdc-14 (Tyrosine-protein phosphatase cdc-14)
- sart-3 (Spliceosome associated factor 3, U4/U6 recycling protein)
- ostd-1 (Dolichyl-diphosphooligosaccharide--protein glycosyltransferase subunit 2)
- nepr-1 (Nuclear envelope phosphatase-regulatory subunit 1 homolog;Transmembrane protein 188)
- rnr-1 (Ribonucleoside-diphosphate reductase large subunit)
- cdc-25.1 (M-phase inducer phosphatase cdc-25.1)
- rab-5 (small monomeric GTPase)
- F56C11.5 (MARVEL domain-containing protein)
- vrk-1 (Serine/threonine-protein kinase VRK1)
- M03D4.4 (C2H2-type domain-containing protein)
- lpin-1 (LNS2/PITP domain-containing protein)
- spt-16 (FACT complex subunit spt-16)
- rpl-19 (Large ribosomal subunit protein eL19)

Phenotype: nuclear number defective early emb
Nuclear number is abnormal in the inviable one- to four-cell embryo.
Identifier: WBPhenotype:0001142
Parent terms: is a nuclear appearance number defective early emb; is a nuclear number variant
Child terms with annotated genes: multiple nuclei early emb (108); pronuclear number defective early emb (53)
